SNORD14E (Homo sapiens): relations recorded in curated interaction databases

SNORD14E interacts with TRIM25 (BioGRID) [PMID 29117863].